Trichodysplasia spinulosa
Homo sapiens, DisGeNET, all sources

UMLS: C3267126
Class: Disease or Syndrome

Score below 0.1, mostly text-mined (9):
BRAF, CDKN2A, EPHB2, PTPA, MAPK1, MAP2K7, TCHH, MKNK1, RTEL1
